Transcription factor: ZNF440 (zinc finger protein 440)
Species: Homo sapiens
Database: ChEA3 tissue library, adipose
Content: genes co-expressed with the factor in samples of this tissue

Co-expressed genes (300):
LRRC57 ZNF665 ZNF431 NIBAN3 CATSPERG SLC35E3 ZNF347 TYW5 GABPB2 ZNF585B KCNA7 FAM227A ZNF713 ZNF714 NOS1 RNFT2 SPEF2 DENND2C SLC60A2 ZNF519 AC016712.1 PLEKHD1 PCDHA9 RP1L1 TNFRSF9
TMEM116 HYKK SCAI CACNG8 GOSR1 ATXN3 LIN28A AL023806.1 ZNF660 PEX26 SLC27A5 CCDC125 MTPAP MYLK3 OR7D2 RP11-382D8.5 TCEANC2 ZNF587 GRM6 CYB5R5 ZNF620 FIRRM SFT2D2 CIMIP5 ZNF774
ZC3H12D CFAP74 ST8SIA5 HAP1 CRX MCF2L2 ZNF670-ZNF695 ZNF674 RP11-188C12.2 CTD-2206N4.4 PGM5P2 NPAP1 EYS UNC80 FAM221B C2CD3 STRC USP33 MDS2 RPAP2 PLA2G4D ZKSCAN3 ZNF264 CA5A PDE6A
ZNF225 ZNF470 HELB CCDC27 COX6B2 CFAP251 FBXL20 CATSPER2 AP005901.1 ODF2L ZNF791 FRK OLA1P3 KIF6 MAP3K13 TLCD3B EYA3 NBPF9 CALB1 C2orf81 SMAD2 IYD PTGES3L ZNF549 RP11-797H7.1
MROH7 DPY19L2P2 C12orf76 FUT2 KPNA5 KCNG4 GFI1B RP11-823P9.3 TTC34 RP11-231P20.2 FAM228B HYPK NEDD4 SLC6A20 TBC1D32 REXO1L1P AGO3 HMGB1P39 C4BPB ZNF667 ALG11 ARL10 GOLGA8R ZNF554 POU2AF1
PCBD2 MTRFR CTD-2311M21.2 ADGRF1 LYPD5 SULT2A1 THAP6 BCAS4 NOPCHAP1 GPR82 MUC3A ANKLE1 ABCC9 MIPOL1 CYB5R4 CASP14 LRTOMT TTC16 XPNPEP3 ZNF556 RP11-10O17.1 TSPAN10 B3GALT5 RASEF MUC4
VPS13B SACK1F QTRT2 AK9 OTOG KCTD19 ATP9B ZNF814 PLA2G2D SH2D3A ABHD12B IRGQ AC009299.4 FAM241A CCDC30 RSPH10B2 PDE4C ZNF562 GMEB1 C13orf42 FSIP2 HAMP ZSCAN30 SPINK9 INTU
RP11-455G16.1 TEX9 SPDYE11 CCDC122 SEC14L6 AC110926.4 OPRD1 MPIG6B RP11-452D2.2 GABRP SLC13A5 IZUMO2 USF3 RP11-98J23.1 FGD5P1 RNF115 PCDH11X ZNF675 PCDH11Y IDO2 ACBD7 TAF8 CEACAM22P RP11-124L9.2 SPIRE2
ADAMTSL3 RBM28 NCMAP ANKRD36BP2 STK33 PROM2 GRM4 KIAA1328 ZBTB8A KCNJ9 MUC6 ZDHHC22 MUC17 WDPCP RP11-390M11.1 RP11-1023L17.2 CTCFL ZNF555 MAS1 ZNF793 AC105339.1 GFOD2 MAPKAPK5 SLC5A5 AC008072.1
LRIG2 ADGRD2 CCDC150 USP8 RP5-1000K24.2 PNPT1 GLB1L3 SULT1B1 FAM47E RP11-240B13.2 SLC2A11 P2RX5-TAX1BP3 C17orf75 SIAH3 RHBG SGSM1 RP11-104H15.12 TSEN2 FAM120C RP11-169L17.3 MAST1 TRIM73 SCGB3A2 REL PCSK5
SPIB MDM4 HHLA1 SLC12A3 PPP5D1P ASTN2 CFAP97D1 IGDCC3 MTCO1P1 KIAA2012 EFHC1 CACNA1F BSND KLK4 RPS6KA5 CYP8B1 MPV17L LRRK1 WFDC1 AC008132.13 CASP16P DRC8 GADL1 MUC12 SLC6A11
KIAA0586 C5AR2 AKR1B15 SLC24A4 ZNF677 BCL2L14 LINC02898 FTO FAM169BP ZNF439 TMEM192 SLC26A8 USP17L23 CCDC90B SLC19A4P RP11-404K5.2 ZNF639 CYSLTR1 RP1-274L7.4 KYNU CTB-134H23.3 PPIP5K2 ASB18 RP11-989E6.11 CFAP54
